Organism: Escherichia coli K-12 MG1655
Source: iModulonDB, dataset modulome
Method: independent component analysis of an RNA expression compendium
Expression variance explained: 0.19%

Member genes:
- adhE (b1241): aldehyde-alcohol dehydrogenase [Energy production and conversion]
- oppA (b1243): oligopeptide ABC transporter periplasmic binding protein [Amino acid transport and metabolism]
- oppB (b1244): murein tripeptide ABC transporter/oligopeptide ABC transporter inner membrane subunit OppB [Amino acid transport and metabolism]
- oppC (b1245): murein tripeptide ABC transporter/oligopeptide ABC transporter inner membrane subunit OppC [Amino acid transport and metabolism]
- oppD (b1246): murein tripeptide ABC transporter/oligopeptide ABC transporter ATP binding subunit OppD [Inorganic ion transport and metabolism]
- oppF (b1247): murein tripeptide ABC transporter/oligopeptide ABC transporter ATP binding subunit OppF [Inorganic ion transport and metabolism]

iModulon: ROS TALE Del-2 iModulon
Function: Unknown
Category: Unknown
